Organism: Homo sapiens
Source: miEAA, miRPathDB GO Cellular component mature

microRNAs (1):
- hsa-miR-124-3p

microRNA set: Weibel-Palade body
